microRNA set: Cd2bp2
Species: Mus musculus
Database: miEAA, miRTarBase mature

microRNAs (3):
- mmu-miR-3091-5p
- mmu-miR-298-5p
- mmu-miR-709
